# B Cell Stomach Human

Organism: Homo sapiens
Source: Enrichr library CellMarker 2024
Set type: marker genes of a cell type
Resource: http://bio-bigdata.hrbmu.edu.cn/CellMarker/

Genes (33):
ACKR2, BACH2, BANK1, BCL11A, BLK, BLNK, CD19, CD72, CD79A, CD79B, COCH, CR2, DERL3, DTNB, FCRL2, GLDC, GNG7, HLA-DOB, IGLL5, JCHAIN, MEF2C, MICAL3, MS4A1, MZB1, OSBPL10,
PNOC, PTPRC, QRSL1, SCN3A, SLC15A2, SPIB, TCL1A, TNFRSF17
